Organism: Homo sapiens
Source: RegNetwork

Targets (2):
- CGA (glycoprotein hormones, alpha polypeptide)
- PRKCA (protein kinase C alpha)

Regulator: DLX3 (distal-less homeobox 3)
